# Creutzfeldt-Jakob Disease, Sporadic

Organism: Homo sapiens
Source: DisGeNET, all sources
Class: Disease or Syndrome

Score 0.3 or more (1):
PRNP

Score below 0.1, mostly text-mined (56):
CSF2, LAMC2, SNCA, MAPT, NEFL, APOE, CHI3L1, CTSD, ENO2, GFAP, PRND, PLCXD3, ACHE, AIF1, APP, AQP1, AQP4, TSPO, C4BPA, CRYAB, CTSS, ENO1, GPI, GRM8, HBA1,
HBA2, RPSA, MDH1, MT-ND4, MT-ND5, MVK, PRKN, PTGS1, RARB, RASA2, RYR2, S100B, PRDX2, YWHAH, ABCB6, RIPK3, STMN2, PARK7, MPRIP, SMUG1, BACE1, CARD14, MUL1, HECTD2, CBLL2,
MLKL, ZBTB38, CALHM1, TMEM119, MIR146A, SPRN

UMLS: C1852467
